Organism: Xenopus laevis
Source: Alliance of Genome Resources disease annotations
Evidence codes: IEA electronic annotation

Associated genes (2):
- hoxa1.S (homeobox A1 S homeolog): implicated via orthology, IEA based on HOXA1 (Hsa)
- hoxa1.L (homeobox A1 L homeolog): implicated via orthology, IEA based on HOXA1 (Hsa)

Disease: Athabaskan brainstem dysgenesis syndrome
A brain disease that is characterized by brainstem dysgenesis, has material basis in homozygous mutations in the HOXA1 gene.
Identifier: DOID:0050682
Synonyms: ABDS; Athabaskan brainstem dysgenesis; HOXA1-RELATED CONDITION; HOXA1-RELATED DISORDER; HUMAN HOXA1 SYNDROMES; Navajo brainstem syndrome
Parent terms: is a autosomal recessive disease; is a sensorineural hearing loss; is a ocular motility disease; is a Nervous System Malformations; is a brain disease
